Gene list: Gait imbalance
Species: Homo sapiens
Database: Enrichr library DisGeNET
Set type: genes associated with a disease
Resource: https://www.disgenet.org

Genes (22):
ALS2 BAZ1B BBS1 BBS4 CHD4 CLIP2 DARS2 ELN ERLIN2 FKRP FXN GTF2I GTF2IRD1 LIMK1 MAPT MKKS MLXIPL RFC2 SDCCAG8 TBL2 TTBK2 VCP
